poly-N-acetyllactosamine biosynthetic process (GO:0030311)
Danio rerio, FishEnrichr library GO Biological Process 2018

Set type: genes annotated to a Gene Ontology biological process

Genes (11):
- b3gnt2b (UDP-GlcNAc:betaGal beta-1,3-N-acetylglucosaminyltransferase 2b)
- b3gnt2l (UDP-GlcNAc:betaGal beta-1,3-N-acetylglucosaminyltransferase 2, like)
- b3gnt3.4 (UDP-GlcNAc:betaGal beta-1,3-N-acetylglucosaminyltransferase 3, tandem duplicate 4)
- b3gnt5b (UDP-GlcNAc:betaGal beta-1,3-N-acetylglucosaminyltransferase 5b)
- b3gnt7 (UDP-GlcNAc:betaGal beta-1,3-N-acetylglucosaminyltransferase 7)
- b3gnt5a (UDP-GlcNAc:betaGal beta-1,3-N-acetylglucosaminyltransferase 5a)
- b3gnt7l (UDP-GlcNAc:betaGal beta-1,3-N-acetylglucosaminyltransferase 7, like)
- b3gnt9 (UDP-GlcNAc:betaGal beta-1,3-N-acetylglucosaminyltransferase 9)
- si:dkey-160o24
- b3gnt2a (UDP-GlcNAc:betaGal beta-1,3-N-acetylglucosaminyltransferase 2a)
- si:dkey-175m17
